GO term: positive regulation of myelination
Species: Gallus gallus
Database: Gene Ontology annotations
Description: Any process that activates or increases the frequency, rate or extent of the formation of a myelin sheath around nerve axons.
Identifier: GO:0031643
Synonyms: up regulation of myelination; up-regulation of myelination; upregulation of myelination
Parent terms: is a regulation of myelination; is a positive regulation of nervous system process; is a positive regulation of cellular process
Regulates: positively regulates myelination
Aspect: biological process
Evidence codes: IBA biological aspect of ancestor; IEA electronic annotation

Genes annotated directly (5):
- CST7 (cystatin F): involved in, IBA
- IGF1 (insulin like growth factor 1): involved in, IEA
- LOC101748577 (uncharacterized LOC101748577): involved in, IEA
- RNF10 (ring finger protein 10): involved in, IBA
- TNFRSF1B (TNF receptor superfamily member 1B): involved in, IBA
